# ZNF639 (zinc finger protein 639)

Organism: Homo sapiens
Source: ChEA3 tissue library, upper GI
Content: genes co-expressed with the factor in samples of this tissue

Co-expressed genes (300):
HSP90AB7P, FUNDC2, FNTA, BTN2A1, RPL10AP1, ZIM2, DDX53, HSPD1P1, OVOS2P, CCT6B, ANAPC10P1, ATP8A2P1, CDKL3, RP11-478C6.6, HSPE1P27, RP1-89D4.1, AC005776.1, RPS23P7, COQ3, ACSS3, BMPR1A, ESCO2, RP4-785G19.2, ELOVL3, COLEC11,
ST8SIA4, RP11-259P15.1, RPL35A, RPL11P5, UBE2E2, RP11-58A11.2, SLC28A2, DMC1, RP4-799P18.5, SYT12, ANKS1B, CTC-329H14.1, ACTG1P9, XKR5, TRMT10B, RP11-299J3.6, KBTBD11-OT1, CTC-398G3.2, LSM5, BEST3, RPS29, SEC14L6, AC009967.3, RP4-765C7.2, HHIP,
ZNF738, FST, BRI3, CCDC150, CRTAM, IL7, TAMM41, SSBP2, DDIT3, NSMCE2, AP4S1, WTIP, RP11-809N15.3, GPX8, GYG2P1, RP4-612B15.2, SLC14A2, IZUMO1, TMEM91, SOWAHD, KRT18P59, AC015688.3, LRRC28, USP49, ZNF625,
CABP1, TMEM52, ZNF568, ZFP82, RBMS3, ATP5MG, CCDC169, CXorf38, FOXP3, DACT3, ARSK, PMS1, KLHL28, CCDC85A, CH17-39B16.1, HIRIP3, IL18BP, RP11-360D2.2, PNLIPP1, AD000671.6, LLPAC-136A2.1, MTND2P11, RP11-395M19.1, RP11-504P24.5, KCNH5,
GOLGA8N, ANAPC11, SERPINA12, CTCFL, AC012454.4, DEK, NPHP3-ACAD11, AARD, SGK3, FOXL2NB, SLC2A14, BHMT2, UBE2V1P1, EMP3, CYB5R5, C8orf44, GFRAL, NEIL3, IGF2BP2, EIF1B, APOC1, DORIP1, MTCYBP14, RPL27A, NR2F1,
CTD-2192J16.22, PHTF2, BATF3, OTUD5, CCR7, FCAR, SIX1, NOX5, RXYLT1, SLC43A2, ITK, RP11-1016B18.1, SLC26A11, SLC34A2, RWDD1, KIAA0825, HOXA13, PSIP1, ZGRF1, TMEM106A, RPAIN, MORF4L1, WDR31, NDUFB1P2, CERS5,
CSAD, RPS28, AC131263.1, LAYN, NDUFB11, TMEM42, LAG3, RHBDL3, SRSF7, RP11-449H3.3, CCDC14, RP11-400K9.1, FRMPD3, ITGB3BP, CGB1, HAMP, NACA4P, ZC2HC1A, ITM2B, METTL21A, PRXL2C, DOK5, DNAJC5G, ZNF554, H3-3A,
KRABD4, ZNF610, BTF3, NFYC, MAN1C1, AS3MT, CTB-159G17.3, CACNG2, RPL27AP8, RHEB, LIMS1, AC005176.2, RP11-15J10.8, MTRFR, ATP1A4, TRAPPC2, SLC35D4, PTN, RAB42, H3C4, SMAP1, PIF1, DSTNP2, POLR1G, CCNA2,
CCDC22, CTC-554D6.1, MTIF3, ZNF225, RP11-204K16.1, FKBP7, SERPINB9, HMGB1, FTH1P20, SNRPD1, NDUFAF5, RP11-402K9.1, ADGRG2, APELA, AC004824.1, AC004824.2, FGF22, AC105052.1, SNAI2, CDC25C, UPF3AP2, ZNF597, ZNF713, TYMS, AC009245.3,
NUGGC, SERBP1P1, PFDN5, C5AR2, PJVK, SPRYD4, PAX3, IL12RB1, ZNF726, CLEC4C, SERPINE2, P2RY6, TMEM14C, METTL8, PTCD1, GNB5, CD86, AHI1, RP11-92K2.2, ALG9, WDR17, RP11-417J1.3, MTRNR2L12, EIF1AX, WDR19,
HMGB1P41, RP11-25H11.1, RP11-23E10.4, CYP1A2, AL353898.1, AC027612.6, MMS22L, RPS15, GTF2H2, MGAT4C, NAP1L1, SAV1, ZNF175, RPS27L, TRMT112, ZNF224, RPL11, H3-3B, RP11-175B9.3, RP11-294O2.1, GSPT2, RP11-129B9.1, PHAX, RP11-290L1.4, NSUN4,
STAG3L2, OTUD6B, ZFAND2A, CTC-487M23.8, TMSB15B, ZNHIT3, HUNK, SPACA7, SLC16A9, RNF7, CMTM3, ZNF212, RPL17P44, FMNL3, COXFA4, XRCC2, FTO, SCGB3A2, ZBTB35, CENPK, SCAI, AC073333.1, UBE2J2, ACBD7, SNRPE
